Organism: Gallus gallus
Source: Gene Ontology annotations
Aspect: molecular function
Evidence codes: IEA electronic annotation

Genes annotated directly (1):
- AOAH: enables, IEA

GO term: acyloxyacyl hydrolase activity
Catalysis of the reaction: 3-(acyloxy)acyl group of bacterial toxin = 3-hydroxyacyl group of bacterial toxin + a fatty acid.
Identifier: GO:0050528
Parent terms: is a carboxylic ester hydrolase activity
